# endometriosis

Organism: Homo sapiens
Source: Harmonizome dataset DISEASES Experimental Gene-Disease Association Evidence Scores
Set type: disease
Association: gene-disease associations by integrating evidence from experimental studies
Measurement: genetic association by data aggregation from genome-wide association and other genetic association studies

The growth of functional endometrial tissue in anatomic sites outside the uterine body. It most often occurs in the pelvic organs. (Experimental Factor Ontology, EFO_0001065)

Genes (15):
NFE2L3, GREB1, CDC42, ETAA1, DEFA1B, LINC00619, IL33, PDE1C, OR1G1, VEZT, WNT4, IL1A, MOAP1, SORCS1, KSR2
